AGE-RELATED COGNITIVE DECLINE (LANGUAGE) (SLOPE OF Z-SCORES)
Homo sapiens, Enrichr library GWAS Catalog 2025

Set type: genes mapped to variants associated with a trait
Resource: https://www.ebi.ac.uk/gwas

Genes (26):
GRIK2, TNS1, IRX2, NIT2, NEBL, CWF19L2, IFNL2, RUNX1, UBE2E2, ZBTB40, SVIL, HSPB3, ARPP21, ARL15, SALL3, ANKRD7, STAC, CDO1, PTPRD, IFNL4, ANXA5, KCND2, NALF1, ZNF799, WNT4,
SLC2A3
